Organism: Mus musculus
Source: Gene Ontology annotations
Aspect: biological process
Evidence codes: IMP mutant phenotype

Genes annotated directly (1):
- Rgs2 (regulator of G-protein signaling 2): involved in, IMP (part of positive regulation of cardiac muscle contraction) PMID:21291891

GO term: regulation of adenylate cyclase-inhibiting adrenergic receptor signaling pathway
Any process that modulates the frequency, rate or extent of an adenylate cyclase-inhibiting adrenergic receptor signaling pathway activity. An adrenergic receptor signaling pathway is the series of molecular signals generated as a consequence of an adrenergic receptor binding to one of its physiological ligands.
Identifier: GO:0071877
Synonyms: regulation of adrenergic receptor signaling pathway; regulation of adrenergic receptor signalling pathway
Parent terms: is a regulation of G protein-coupled receptor signaling pathway
Regulates: regulates adenylate cyclase-inhibiting adrenergic receptor signaling pathway
